Gene set: EXOC2 human tf ARCHS4 coexpression
Species: Homo sapiens
Database: Enrichr library ARCHS4 TFs Coexp
Set type: genes whose expression correlates most with the named gene across public RNA-seq samples
Resource: http://amp.pharm.mssm.edu/archs4

Genes (299):
AAR2, AASDHPPT, AC009302.2, AC009950.1, AC068533.7, AC097711.1, ACBD4, ACP1, AFG3L2, AKAP10, AL356053.1, ANAPC4, ANKRD12, ANKRD18EP, AP1AR, API5, ARHGAP19, ARL4AP1, ASNSD1, ATAT1, ATF6, ATG4A, ATP11C, ATP5F1B, AZIN1,
BBX, BEAN1, BNIP3P18, BTF3P12, BUB3, BZW1, C14orf119, C1orf52, C3orf38, CAND1, CBX5, CCDC138, CCT2, CCT3, CCT4, CCT5, CCT6A, CCT8, CD48, CDK17, CDK5, CEP57, CIR1P2, CLDND1, CLK4,
COMMD9, COPA, CPSF3, CPSF6, CRCP, CRMP1, CSE1L, CSNK2A1, CSTF3, CT45A8, CTD-2012J19.1, CTD-2102P23.1, CTD-3006G17.2, CTPS1, CUL2, CXADR, CYCSP38, CYLD, DAOA, DDX5, DNAJC18, DNMT3B, DNTTIP2, DOHH, DTD1,
EEF1B2P5, EEF1GP1, EFCAB3, EFR3A, EFTUD2, EIF1P4, EIF3D, EIF3I, EIF4G2, ELP2, ERAP1, ERGIC2, ERI3, ESCO1, ESD, FAM185BP, FKBP11, FTH1P22, G3BP1, G3BP2, GALNT14, GAPDHP23, GART, GFM1, GHITM,
GNG2, GOLT1B, GOSR2, GPR174, GPR180, GPS1, HAUS1, HBS1L, HECTD3, HIBCH, HIGD1AP16, HMGN4, HNRNPA3P14, HNRNPC, HNRNPH2, HPS5, HSDL1, HSP90AB1, HSPA13, HSPA8, HTATSF1, HTR7, IARS1, IDH1, IK,
IKBKE, IL2RG, ILF2, IMMP2L, INTS13, INTS4P1, IPO5, JAK3, KCTD13, KIFBP, KLRF1, LDHB, LIN28A, LIN7C, LONP2, LSG1, MARS1, MATN1, MCM3AP, MDH1, MDP1, MED17, MRPL46, MSH2, MSH6,
MTCO3P11, NAF1, NAPEPLD, NBPF13P, NDUFA5, NDUFA5P2, NDUFAF7, NDUFV2P1, NEMP1, NPM1P37, NSUN5P1, NUDCD3, NUDT21, NUP133, NUP205, NUP93, PARP11, PCNP, PCYOX1L, PDCL3P3, PDCL3P4, PDE1A, PDE4A, PDE4DIPP1, PGAM1,
PGBD1, PHAF1, PHC1, PHF2, PHF2P2, PIGB, PLEKHA8P1, PLRG1, PLS3, PMS2, PNMA1, POLR1B, POLR2B, PPCS, PPWD1, PRKCA, PRKCQ, PRKRA, PRMT5, PRORP, PRPF3, PSAT1, PSAT1P1, PSMA3, PSMD10,
PTPN4, PXYLP1, QRICH1, RAB3GAP2, RAB8B, RAN, RAPGEF6, RARS1, RB1CC1, RBBP8, RBM18, RBM23, RDH8, REDIC1, RFWD3, RHBDD1, RND3, RNF169, RNF216, RP1-102E24.9, RP1-217P22.2, RP11-266L9.1, RP11-33O4.2, RP11-382D8.3, RP11-494M8.1,
RP11-548K12.4, RP11-56B16.2, RP11-571F15.3, RP11-613C6.4, RP11-618N24.1, RP11-72H11.1, RP5-1061H20.3, RPL23AP51, RPL30P5, RPL7AP57, RPRD1A, RPS2P45, SDHD, SH2D2A, SLAMF1, SLC25A43, SLC35A4, SMARCA5, SNRNP40, SNX20, SP110, SPDYE17, SPDYE8, SPDYE9, SRP9,
SS18, SUPT16H, TACR2, TAF1L, TAF9B, TANK, TDP1, TIPRL, TLK2, TMEM14A, TMEM234, TMTC4, TMX1, TNFSF10, TPM3P7, TRAPPC4, TRAV13-1, TRAV8-2, TRBV6-3, TRIM46, TRO, TUBB, TUBB2A, TYW2, UBA52P3,
USP37, USP47, VDAC2, VDAC3, VPS35, VPS41, WARS1, XRCC5, XRN1, YJU2B, YWHAQ, ZBTB17, ZBTB2, ZC3HC1, ZFP30, ZNF146, ZNF207, ZNF24, ZNF28, ZNF649, ZNF653, ZNF671, ZNF831, ZNF92
